GO term: proton-transporting V-type ATPase, V1 domain
Species: Xenopus laevis
Database: Gene Ontology annotations
Description: A protein complex that forms part of a proton-transporting V-type ATPase and catalyzes ATP hydrolysis. The V1 complex consists of: (1) a globular headpiece with three alternating copies of subunits A and B that form a ring, (2) a central rotational stalk composed of single copies of subunits D and F, and (3) a peripheral stalk made of subunits C, E, G and H. Subunits A and B mediate the hydrolysis of ATP at three reaction sites associated with subunit A.
Identifier: GO:0033180
Parent terms: is a proton-transporting two-sector ATPase complex, catalytic domain; part of proton-transporting V-type ATPase complex
Child terms with annotated genes: vacuolar proton-transporting V-type ATPase, V1 domain (2)
Aspect: cellular component
Evidence codes: IEA electronic annotation

Genes annotated directly: part of, IEA (12):
- atp6v1f.L (ATPase, H+ transporting, lysosomal 14kDa, V1 subunit F L homeolog)
- atp6v1c1.S (ATPase, H+ transporting, lysosomal 42kDa, V1 subunit C1 S homeolog)
- atp6v1c2.L (ATPase, H+ transporting, lysosomal 42kDa, V1 subunit C2 L homeolog)
- atp6v1a.L (ATPase H+ transporting V1 subunit A L homeolog)
- atp6v1b2.L (ATPase, H+ transporting, lysosomal 56/58kDa, V1 subunit B2 L homeolog)
- atp6v1a.S (ATPase H+ transporting V1 subunit A S homeolog)
- atp6v1c1.L (ATPase, H+ transporting, lysosomal 42kDa, V1 subunit C1 L homeolog)
- atp6v1f.S (ATPase, H+ transporting, lysosomal 14kDa, V1 subunit F S homeolog)
- atp6v1b2.S (ATPase, H+ transporting, lysosomal 56/58kDa, V1 subunit B2 S homeolog)
- atp6v1c2.S (ATPase, H+ transporting, lysosomal 42kDa, V1 subunit C2 S homeolog)
- atp6v1b1.L (ATPase H+ transporting V1 subunit B1 L homeolog)
- atp6v1al.L (ATPase, H+ transporting, lysosomal 70kDa, V1 subunit A like L homeolog)

Further genes annotated to more specific terms (2):
atp6v1h.L, atp6v1h.S
